Disease: Atrophy
Species: Homo sapiens
Database: Comparative Toxicogenomics Database
Identifier: MESH:D001284

Marker or mechanism genes (9):
- CLU (clusterin): PMID 21536718
- MAPK3 (mitogen-activated protein kinase 3): PMID 16391472
- TRIM63 (tripartite motif containing 63): PMID 19168726
- CLN6 (CLN6 transmembrane ER protein): PMID 23789114
- CYP1A2 (cytochrome P450 family 1 subfamily A member 2): PMID 20961953
- SLC1A1 (solute carrier family 1 member 1): PMID 22575539
- RPS6KB1 (ribosomal protein S6 kinase B1): PMID 16391472
- STAT3 (signal transducer and activator of transcription 3): PMID 16391472
- AHR (aryl hydrocarbon receptor): PMID 20961953, 7826670

Therapeutic target genes (1):
- IL1RN (interleukin 1 receptor antagonist): PMID 7637259
